Organism: Mus musculus (genes given as human orthologs)
Source: Harmonizome dataset MPO Gene-Phenotype Associations
Set type: phenotype
Association: gene-phenotype associations from phenotyping studies of knockout mice
Measurement: association by various assays depending on phenotype

Genes (183):
ABCG1, ANK1, ARHGAP15, ARID4A, ASXL1, B4GALT1, BACH2, BAG3, BCL6B, BCR, BHLHE41, BMAL1, BTK, C3, C3AR1, C4A, CAMP, CCL13, CCL3L3, CCR2, CCR4, CD19, CD300A, CD40, CD47,
CDH5, CEBPA, CERK, CHRNA7, CLCA1, CLEC4E, CMKLR1, CNN2, CR2, CSF3, CSF3R, CXCL6, CXCR2, CYP1A1, DIAPH1, ESR2, F3, FAS, FASLG, FASTK, FCGR2A, FES, FLT3LG, FOXN1, FUT4,
FZD9, G6PC3, GALC, GATA1, GCNT1, GCNT4, GFI1, GFUS, GIMAP1-GIMAP5, GNAI2, GNMT, GSN, GSX1, HAX1, HPRT1, ICAM1, ID1, IER3, IFNB1, IL17A, IL17RA, IL1R1, IL22, IL23A, IL2RB,
IL2RG, IL36R, IL36RN, IL5, IL6ST, INPP5D, IRAK3, IRF8, ITGAL, ITGAM, ITGB2, JAK3, KDM5A, KERA, KISS1R, KMT2A, KMT2E, LCN2, LDHA, LEPR, LTBR, LUM, LYN, MDM2, MEFV,
MFAP5, MGAT4B, MIR223, MTHFD1, MTOR, MYB, MYD88, NAMPT, NCKAP1L, NEDD4L, NLRP12, NLRP3, NOD2, PIK3C2A, PIK3CD, PIK3CG, PILRA, PLA2G10, PLAC8, PLSCR1, POMT1, PREX1, PRF1, PRKCD, PRKDC,
PTCH2, PTPN11, PTPN6, PTRH2, RAB27A, RAC2, RAF1, RAG1, RBP1, RELA, RIOX2, SAMD9L, SELE, SELP, SELPLG, SERPINB1, SERPINB2, SFRP1, SFTPD, SGPL1, SH2B3, SLC35C1, SLC37A4, SMAD3, SMAP1,
SOCS3, SOS1, SPI1, SPINK5, SPTA1, ST6GAL1, STX11, SYK, TET1, TET2, THBS1, TIMP1, TIMP2, TLR5, TLX1, TNF, TNFRSF11A, TNIP1, TP53, TREM1, TRIB1, UNC13D, USP21, USP25, VTCN1,
WAS, WDR1, ZBTB46, ZDHHC13, ZEB1, ZFP36, ZFP36L2, ZFPM1

Gene set: abnormal neutrophil cell number
A deviation from the normal range of neutrophil cell counts in the circulation. (Human Phenotype Ontology, HP_0011991)
Link: http://www.informatics.jax.org/searches/Phat.cgi?id=MP:0012440
